Organism: Mus musculus
Source: Gene Ontology annotations
Aspect: molecular function
Evidence codes: IEA electronic annotation

Genes annotated directly (3):
- Nubpl (nucleotide binding protein-like): enables, IEA
- Nubp1 (nucleotide binding protein 1): enables, IEA
- Nubp2 (nucleotide binding protein 2): enables, IEA

GO term: ATP-dependent FeS chaperone activity
Binding to and delivering metal ions to a target protein, driven by ATP hydrolysis.
Identifier: GO:0140663
Synonyms: ATP-dependent FeS carrier activity
Parent terms: is a metallochaperone activity; is a ATP-dependent activity
